Compound: LANSOPRAZOLE SULFIDE
Species: Homo sapiens
Database: DGIdb

Targets (5):
- CYP1A2 (cytochrome P450 family 1 subfamily A member 2): DTC
- CYP2C19 (cytochrome P450 family 2 subfamily C member 19): DTC
- CYP2C9 (cytochrome P450 family 2 subfamily C member 9): DTC
- CYP2D6 (cytochrome P450 family 2 subfamily D member 6 (gene/pseudogene)): DTC
- CYP3A4 (cytochrome P450 family 3 subfamily A member 4): DTC
